Organism: Homo sapiens
Source: Harmonizome dataset GO Biological Process Annotations 2015
Set type: biological process

Genes (116):
ADA, ADK, AIF1, BCL2, BCL6, BLM, BST1, CARD11, CARMIL2, CCL19, CCL5, CCR2, CD1D, CD24, CD274, CD276, CD28, CD38, CD3E, CD40, CD46, CD55, CD59, CD74, CD80,
CD81, CD86, CDKN1A, CHRNB2, CLCF1, CORO1A, CSF1, DHPS, DNAJA3, EBI3, EFNB1, FADD, FGF10, FOXP3, GPAM, GPR183, HES1, HHLA2, HLA-DMB, HLA-DPA1, HLA-DPB1, HLA-E, IFNG, IGF1, IGF2,
IGFBP2, IL12A, IL12B, IL12RB1, IL13, IL13RA1, IL15, IL18, IL1B, IL2, IL21, IL23A, IL23R, IL2RA, IL3, IL4, IL5, IL6, IL6ST, IL7, IRS2, ITGAL, JAK3, KITLG, LYN,
MEF2C, MIF, NCK1, NCK2, NCKAP1L, NFATC2, OCSTAMP, PDCD1LG2, PELI1, PNP, PRKCQ, PTPRC, PYCARD, RIPK2, SASH3, SHH, SPTA1, STAT5A, STAT5B, SYK, TAC1, TACR1, TICAM1, TIRAP, TLR4,
TMIGD2, TNFRSF13C, TNFRSF4, TNFSF13B, TNFSF4, TNFSF9, TRAF6, VAV3, VCAM1, VTCN1, WNT3A, XCL1, ZAP70, ZNF335, ZP3, ZP4

Gene list: positive regulation of leukocyte proliferation
Any process that activates or increases the frequency, rate or extent of leukocyte proliferation. (Gene Ontology, GO_0070665)
Link: http://amigo.geneontology.org/amigo/term/GO:0070665
